Organism: Homo sapiens
Source: miEAA, miRTarBase mature

microRNAs (1):
- hsa-miR-335-5p

microRNA set: TBC1D27
